Set: DBP5
Species: Saccharomyces cerevisiae
Database: Enrichr library PPI Hub Proteins
Set type: proteins that physically interact with the named protein or belong to its complex
Resource: http://amp.pharm.mssm.edu/X2K

Genes (149):
ACA1 ADE4 AFR1 AFT1 ALO1 ARG80 ARP2 ASM4 ATG12 ATG20 BCY1 BRF1 BRO1 BRR1 BUR6 CAF120 CAF16 CAR2 CDC26 CDC28 CDC9 CDH1 CIK1 CIS1 CKB1
CLB2 CLB3 CLN3 CLP1 COX8 CSL4 CUP9 CYC1 DAD1 DBP5 DCP1 DDI1 DIP2 DJP1 DMA2 DOT6 DUO1 ECI1 ECM10 FAT1 GAC1 GAS1 GCS1 GET3 GFD1
GLE1 GPM2 GPX1 GPX2 GRE1 GRE3 GRX4 HCM1 HOG1 HOR7 HSE1 HSL7 HSP78 HTL1 HUG1 KAP104 LEU3 LSC1 LSP1 MBP1 MEC3 MED8 MET31 MET4 MKK2
MMS22 MOB1 MSH2 MST27 NAB2 NEJ1 NUP100 NUP188 NUP2 NUP42 NUP82 OPY1 ORC6 ORM2 OST6 OTU1 PAK1 PDR8 PGM2 PHD1 PIM1 PLC1 PLP2 PMT3 POG1
PRR2 PTI1 PTP1 PUS7 RAD17 RAD57 REB1 RGD2 RNR1 RRP4 RRP46 RTG3 RTT101 SAD1 SEH1 SET6 SKI8 SLX5 SNC2 SOK2 SPC19 SPO22 SSB1 SSD1 STO1
STP2 SUA7 SUC2 TAF4 TFB3 TOP3 TRP4 TRX3 UBC4 UBC7 UGA2 USO1 VAS1 VPS36 VPS41 XBP1 YAP1 YCK1 YHB1 YKU70 YPD1 YPP1 ZDS1 ZIP2
